SSR3
Homo sapiens, miEAA, NPInter mature

microRNAs (79):
- hsa-miR-545-3p
- hsa-miR-9-5p
- hsa-miR-3190-5p
- hsa-miR-99a-3p
- hsa-miR-579-3p
- hsa-miR-577
- hsa-miR-125b-2-3p
- hsa-miR-590-3p
- hsa-miR-581
- hsa-miR-4311
- hsa-miR-148b-3p
- hsa-miR-615-3p
- hsa-miR-1248
- hsa-miR-494-3p
- hsa-miR-335-3p
- hsa-miR-4307
- hsa-miR-4292
- hsa-miR-573
- hsa-miR-1207-3p
- hsa-miR-205-3p
- hsa-miR-155-3p
- hsa-miR-105-3p
- hsa-miR-1236-3p
- hsa-miR-1276
- hsa-miR-140-3p
- hsa-miR-125b-5p
- hsa-miR-212-3p
- hsa-miR-33a-3p
- hsa-miR-649
- hsa-miR-3177-5p
- hsa-miR-647
- hsa-miR-3198
- hsa-miR-668-3p
- hsa-miR-586
- hsa-miR-1178-3p
- hsa-miR-491-3p
- hsa-miR-411-3p
- hsa-miR-331-3p
- hsa-miR-18a-3p
- hsa-miR-3182
- hsa-miR-539-5p
- hsa-miR-137-3p
- hsa-miR-4309
- hsa-miR-127-3p
- hsa-miR-548u
- hsa-miR-1283
- hsa-miR-3144-3p
- hsa-miR-377-3p
- hsa-miR-1272
- hsa-miR-30c-1-3p
- hsa-miR-30e-3p
- hsa-miR-599
- hsa-miR-3133
- hsa-miR-3152-3p
- hsa-miR-197-3p
- hsa-miR-612
- hsa-miR-145-3p
- hsa-miR-30b-3p
- hsa-miR-602
- hsa-miR-3119
- hsa-miR-1303
- hsa-miR-30a-3p
- hsa-miR-2113
- hsa-miR-1298-5p
- hsa-miR-541-3p
- hsa-miR-661
- hsa-miR-96-3p
- hsa-miR-532-3p
- hsa-miR-549a-3p
- hsa-miR-99b-3p
- hsa-miR-4294
- hsa-miR-323b-3p
- hsa-miR-665
- hsa-miR-501-3p
- hsa-miR-587
- hsa-miR-3145-3p
- hsa-miR-1285-3p
- hsa-miR-30d-3p
- hsa-miR-664a-3p
